Organism: Schizosaccharomyces pombe
Source: PomBase single-locus phenotype annotations

Genes whose perturbation gives this phenotype (3):
- hst4 (histone deacetylase, Sirtuin family, NAD-dependent Hst4): hst4deltaC (partial_amino_acid_deletion, Not assayed or wild type, Western blot assay) PMID:34608864; hst4-4SA (amino_acid_mutation, Not assayed or wild type, Western blot assay) PMID:34608864
- skp1 (SCF ubiquitin ligase complex subunit Skp1): skp1-94 (unknown, Not assayed or wild type, Western blot assay) PMID:34608864
- pof3 (F-box protein Pof3): pof3delta (deletion, Western blot assay) PMID:34608864

Phenotype: abolished protein degradation during cellular response to methyl methanesulfonate
A cellular process phenotype observed in the vegetative growth phase of the life cycle in which protein degradation does not occur during a cellular response to methyl methanesulfonate. Protein degradation, also known as protein catabolism, is any metabolic process that results in the destruction of the native, active configuration of a protein, with or without the hydrolysis of peptide bonds.
Identifier: FYPO:0007879
Synonyms: abolished protein breakdown during cellular response to methyl methanesulfonate; abolished protein catabolic process during cellular response to methyl methanesulfonate; abolished protein catabolism during cellular response to methyl methanesulfonate; abolished protein degradation during cellular response to methyl methanesulfonate during vegetative growth; abolished protein degradation during cellular response to MMS; protein degradation during cellular response to methyl methanesulfonate abolished
Parent terms: is a abnormal protein degradation during vegetative growth
